Gene list: Fat cell - Pancreas
Species: Homo sapiens
Database: Enrichr library HuBMAP ASCTplusB augmented 2022
Set type: marker genes of a cell type
Resource: https://hubmapconsortium.github.io/ccf-asct-reporter/

Genes (103):
ADGRG6, ADIPOQ, AHNAK2, ANLN, AP006285.1, AP006285.2, ARHGAP11A, ASPM, BIRC5, BNIP3P37, BUB1, BUB1B, C5AR2, C8orf34, CCL16, CCNA2, CCNB1, CCNJL, CD109, CD209, CDC25C, CDCA2, CDCA7, CDCA8, CDK1,
CENPA, CENPE, CENPF, CEP55, CRABP2, DEPDC1, DKK1, DLGAP5, FCAR, FHL2, FOXD1, FOXL1, FSCN1, HAPLN3, HAVCR2, HJURP, HMMR, HOXA1, HOXB8, HOXB9, HOXC10, HOXC11, HOXC13, HOXC4, HOXC5,
HOXC6, HOXC8, HOXC9, IDO2, IGF2BP3, KIF11, KIF14, KIF20A, KIF23, KIF2C, KIF4A, LAIR1, LEP, MKI67, MSL3B, MYBL1, NANOG, NCAPG, NQO1, NUF2, NUGGC, PBK, PCDH11X, PIMREG, PRAM1,
PRRX2, RASGRP4, RP11-124D2.7, RP11-229P13.2, RP11-58E21.1, RP11-648O15.1, RPS20P22, RRM2, RUMY2, SIGLEC8, SIX1, SLC24A4, SLC26A8, SLC36A2, SLC36A3, SNX29P2, TCF23, TFAP2A, TMEM266, TOP2A, TPX2, TRIP13, TTK, WNT7B, YWHAQP5,
ZIC2, ZNF556, ZNF99
